Organism: Homo sapiens
Source: miEAA, NPInter mature

microRNAs (1):
- hsa-miR-411-3p

microRNA set: ZDHHC3
